Organism: Homo sapiens
Source: Comparative Toxicogenomics Database

Marker or mechanism genes (4):
- ACE (angiotensin I converting enzyme): PMID 8186310
- CD36 (CD36 molecule (CD36 blood group)): PMID 15690042
- CXCL8 (C-X-C motif chemokine ligand 8): PMID 23661603
- TLR2 (toll like receptor 2): PMID 23661603

Therapeutic target genes (1):
- CSF3 (colony stimulating factor 3): PMID 27737899

Disease: Staphylococcal Infections
Identifier: MESH:D013203
